regulation of mitotic cytokinesis
Candida parapsilosis CDC317, Gene Ontology annotations

Any process that modulates the frequency, rate or extent of mitotic cytokinesis.

Identifier: GO:1902412
Synonyms: regulation of cytokinesis after mitosis
Parent terms: is a regulation of cytokinesis
Regulates: regulates mitotic cytokinesis
Child terms with annotated genes: negative regulation of mitotic cytokinesis (3); regulation of mitotic cytokinetic process (13); positive regulation of mitotic cytokinesis (10)
Aspect: biological process
Evidence codes: IEA electronic annotation

Genes annotated directly (2):
- CDC14 (phosphoprotein phosphatase): acts upstream of or within, IEA
- IPL1 (aurora kinase): acts upstream of or within, IEA

Further genes annotated to more specific terms (14):
CDC15, CDC24, CDC28, CDC5, CMP1, CPAR2_102450, CST20, DBF2, MKC1, MOB1, RGD1, RHO1, RIM15, TEM1
